Organism: Homo sapiens
Source: DGIdb

Targets (18):
- PCGF3 (polycomb group ring finger 3): PharmGKB
- CYP3A4 (cytochrome P450 family 3 subfamily A member 4): PharmGKB
- TP53 (tumor protein p53): NCI
- GSR (glutathione-disulfide reductase): NCI
- NOS1 (nitric oxide synthase 1): NCI
- ACE (angiotensin I converting enzyme): inhibitor; ChEMBL, GuideToPharmacology, NCI, PharmGKB, TEND, TTD, TdgClinicalTrial
- KDM4A (lysine demethylase 4A): DTC
- ADRB2 (adrenoceptor beta 2): PharmGKB
- APEX1 (apurinic/apyrimidinic endodeoxyribonuclease 1): DTC
- CCN2 (cellular communication network factor 2): NCI
- BDKRB2 (bradykinin receptor B2): PharmGKB
- DPP4 (dipeptidyl peptidase 4): NCI
- HSPA4 (heat shock protein family A (Hsp70) member 4): NCI
- PNPT1 (polyribonucleotide nucleotidyltransferase 1): PharmGKB
- AGT (angiotensinogen): NCI
- PDE5A (phosphodiesterase 5A): NCI
- MAPK8 (mitogen-activated protein kinase 8): NCI
- DSP (desmoplakin): NCI

Compound: ENALAPRIL MALEATE
